Organism: Mus musculus
Source: miEAA, miRTarBase mature

microRNAs (2):
- mmu-miR-17-5p
- mmu-miR-30e-5p

microRNA set: Med17
